Organism: Sus scrofa
Source: Gene Ontology annotations
Aspect: biological process
Evidence codes: IEA electronic annotation; ISS sequence or structural similarity

Genes annotated directly (1):
- SOX9 (SRY-box transcription factor 9): involved in, IEA; ISS

Genes annotated directly: involved in, IEA (5):
- CD34 (CD34 molecule)
- PERP (p53 apoptosis effector related to PMP22)
- PRICKLE1 (prickle planar cell polarity protein 1)
- WWTR1 (WW domain containing transcription regulator 1)
- YAP1 (Yes1 associated transcriptional regulator)

Further genes annotated to more specific terms (67):
- TRPV4 (transient receptor potential cation channel subfamily V member 4)
- COMP (cartilage oligomeric matrix protein)
- SRC (SRC proto-oncogene, non-receptor tyrosine kinase)
- CNGB1 (cyclic nucleotide gated channel subunit beta 1)
- FOXC1 (forkhead box C1)
- STRAP (serine/threonine kinase receptor associated protein)
- BBS1 (Bardet-Biedl syndrome 1)
- TFF1 (trefoil factor 1)
- SLC2A1 (solute carrier family 2 member 1)
- XIAP (X-linked inhibitor of apoptosis)
- VSIG1 (V-set and immunoglobulin domain containing 1)
- RP1
- SPATA7 (spermatogenesis associated 7)
- BBS10 (Bardet-Biedl syndrome 10)
- TFF3 (trefoil factor 3)
- LOC100152566 (N-acetyllactosaminide beta-1,6-N-acetylglucosaminyl-transferase)
- MIP (major intrinsic protein of lens fiber)
- DCLK2 (doublecortin like kinase 2)
- ILDR1 (immunoglobulin like domain containing receptor 1)
- RBP4 (retinol binding protein 4)
- TPP1 (tripeptidyl peptidase 1)
- IQCB1 (IQ motif containing B1)
- NPHP3 (nephrocystin 3)
- SLC28A2 (solute carrier family 28 member 2)
- CLRN1 (clarin 1)
- PRRC1 (proline rich coiled-coil 1)
- NXNL2 (nucleoredoxin like 2)
- GPR55 (G protein-coupled receptor 55)
- ADGRV1 (adhesion G protein-coupled receptor V1)
- INAVA (innate immunity activator)
- F2R (coagulation factor II thrombin receptor)
- TJP1 (tight junction protein 1)
- NFKBIZ (NFKB inhibitor zeta)
- CRACD (capping protein inhibiting regulator of actin dynamics)
- CDHR1 (cadherin related family member 1)
- TRAF6 (TNF receptor associated factor 6)
- PROM1 (prominin 1)
- BBS12 (Bardet-Biedl syndrome 12)
- TLR9 (toll like receptor 9)
- RPE65 (retinoid isomerohydrolase RPE65)
- TLR4 (toll like receptor 4)
- TJP3 (tight junction protein 3)
- POC1B (POC1 centriolar protein B)
- WHRN (whirlin)
- FREM1 (FRAS1 related extracellular matrix 1)
- DRAM2 (DNA damage regulated autophagy modulator 2)
- TFF2 (trefoil factor 2)
- RAB3D (RAB3D, member RAS oncogene family)
- CDH3 (cadherin 3)
- USP45 (ubiquitin specific peptidase 45)
- FREM2 (FRAS1 related extracellular matrix 2)
- IL10RA (interleukin 10 receptor subunit alpha)
- NOTCH1 (notch receptor 1)
- USH1G (USH1 protein network component sans)
- NXNL1 (nucleoredoxin like 1)
- FRAS1 (Fraser extracellular matrix complex subunit 1)
- LSR (lipolysis stimulated lipoprotein receptor)
- SOD1 (superoxide dismutase 1)
- CXADR (CXADR Ig-like cell adhesion molecule)
- TULP1 (TUB like protein 1)
- ANKH (ANKH inorganic pyrophosphate transport regulator)
- CIB2 (calcium and integrin binding family member 2)
- VEGFA (vascular endothelial growth factor A)
- PTK2B (protein tyrosine kinase 2 beta)
- HSPB1 (heat shock protein family B (small) member 1)
- CRB2 (crumbs cell polarity complex component 2)
- PBLD (phenazine biosynthesis like protein domain containing)

GO term: tissue homeostasis
A homeostatic process involved in the maintenance of an internal steady state within a defined tissue of an organism, including control of cellular proliferation and death and control of metabolic function.
Identifier: GO:0001894
Parent terms: is a anatomical structure homeostasis; part of multicellular organismal-level homeostasis
Child terms with annotated genes: retina homeostasis (28); epithelial structure maintenance (21); maintenance of blood-brain barrier (3); maintenance of lens transparency (3); bone resorption (6); homeostasis of number of cells within a tissue (5); inhibition of non-skeletal tissue mineralization (1); cartilage homeostasis (2)
